brain small vessel disease
Drosophila melanogaster, Alliance of Genome Resources disease annotations

A brain disease characterized by abnormalities in the small blood vessels in the brain.

Identifier: DOID:0112313
Synonyms: brain small vessel diseases; BSVD; cerebral microangiopathies; cerebral microangiopathy; cerebral small vessel disease; cerebral small vessel diseases
Parent terms: is a cerebrovascular disease
Child terms with annotated genes: autosomal recessive brain small vessel disease 2B (1); brain small vessel disease 4 (1); CST3-related cerebral amyloid angiopathy (1); brain small vessel disease 1 (2); autosomal dominant brain small vessel disease 2A (1); brain small vessel disease 3 (1); Fabry disease (24); MELAS syndrome (4)
Evidence codes: IEA electronic annotation

Associated genes (5):
- CG34355 (uncharacterized protein): marker via orthology, IEA based on THBD (Hsa)
- CG6788 (uncharacterized protein): implicated via orthology, IEA based on FGG (Hsa)
- Eip75B (Ecdysone-induced protein 75B): implicated via orthology, IEA based on NR1D1 (Hsa)
- fw (furrowed): marker via orthology, IEA based on SELP (Hsa)
- knk (knickkopf): marker via orthology, IEA based on THBD (Hsa)

Further genes annotated to more specific terms (33):
- Acer (Angiotensin-converting enzyme-related)
- Ance (Angiotensin converting enzyme)
- Ance-2 (Ance-2)
- Ance-3 (Ance-3)
- Ance-4 (Ance-4)
- Ance-5 (Ance-5)
- CG31915 (uncharacterized protein)
- CG3662 (uncharacterized protein)
- CG5731 (uncharacterized protein)
- CG7997 (uncharacterized protein)
- Col4a1 (Collagen type IV alpha 1)
- Hr96 (Hormone receptor-like in 96)
- Mrm2 (Mitochondrial rRNA methyltransferase 2)
- mt:CoIII (mitochondrial Cytochrome c oxidase subunit III)
- mt:ND1 (mitochondrial NADH-ubiquinone oxidoreductase chain 1)
- mt:ND5 (mitochondrial NADH-ubiquinone oxidoreductase chain 5)
- nec (necrotic)
- NitFhit (Nitrilase and fragile histidine triad fusion protein)
- Spn27A (Serpin 27A)
- Spn28B (Serpin 28B)
- Spn28Da (Serpin 28Da)
- Spn28Db (Serpin 28Db)
- Spn28F (Serpin 28F)
- Spn31A (Serpin 31A)
- Spn38F (Serpin 38F)
- Spn42Dd (Serpin 42Dd)
- Spn43Aa (Serpin 43Aa)
- Spn47C (Serpin 47C)
- Spn53F (Serpin 53F)
- Spn55B (Serpin 55B)
- Spn88Ea (Serpin 88Ea)
- Spn88Eb (Serpin 88Eb)
- vkg (viking)
